Mesial Temporal Lobe Epilepsy
Homo sapiens, miEAA, HMDD precursor

microRNAs (14):
- hsa-mir-128-1
- hsa-mir-132
- hsa-mir-134
- hsa-mir-143
- hsa-mir-145
- hsa-mir-146a
- hsa-mir-155
- hsa-mir-183
- hsa-mir-196b
- hsa-mir-204
- hsa-mir-21
- hsa-mir-365a
- hsa-mir-532
- hsa-mir-663b
